Organism: Homo sapiens
Source: Enrichr library Rummagene transcription factors
Set type: gene sets mined from supplementary tables of open-access papers
Resource: https://rummagene.com/

Genes (149):
- AACS (acetoacetyl-CoA synthetase)
- ACTB (actin beta)
- ADCY3 (adenylate cyclase 3)
- ADGRG1 (adhesion G protein-coupled receptor G1)
- ADPGK (ADP dependent glucokinase)
- ALAD (aminolevulinate dehydratase)
- ALDH2 (aldehyde dehydrogenase 2 family member)
- AMPD2 (adenosine monophosphate deaminase 2)
- AMT (aminomethyltransferase)
- ANKRD49 (ankyrin repeat domain 49)
- APOBR (apolipoprotein B receptor)
- ARRB2 (arrestin beta 2)
- ARRDC4 (arrestin domain containing 4)
- ATP1A1 (ATPase Na+/K+ transporting subunit alpha 1)
- ATP1A3 (ATPase Na+/K+ transporting subunit alpha 3)
- CALR3 (calreticulin 3)
- CCDC106 (coiled-coil domain containing 106)
- CCDC127 (coiled-coil domain containing 127)
- CCDC86 (coiled-coil domain containing 86)
- CCNL1 (cyclin L1)
- CDC42EP3 (CDC42 effector protein 3)
- CDIN1 (CDAN1 interacting nuclease 1)
- CDK5RAP2 (CDK5 regulatory subunit associated protein 2)
- CDK5RAP3 (CDK5 regulatory subunit associated protein 3)
- CEBPA (CCAAT enhancer binding protein alpha)
- CEP78 (centrosomal protein 78)
- CFDP1 (chromatin remodeling protein CFDP1)
- CIART (circadian associated repressor of transcription)
- CKLF (chemokine like factor)
- CRTAP (cartilage associated protein)
- CST3 (cystatin C)
- CTBP2 (C-terminal binding protein 2)
- CYP51A1 (cytochrome P450 family 51 subfamily A member 1)
- DCLRE1A (DNA cross-link repair 1A)
- DFFA (DNA fragmentation factor subunit alpha)
- DGKZ (diacylglycerol kinase zeta)
- DUSP6 (dual specificity phosphatase 6)
- ELMOD2 (ELMO domain containing 2)
- EVC (EvC ciliary complex subunit 1)
- EXT2 (exostosin glycosyltransferase 2)
- FRAS1 (Fraser extracellular matrix complex subunit 1)
- FTH1 (ferritin heavy chain 1)
- FTSJ3 (FtsJ RNA 2'-O-methyltransferase 3)
- FUBP1 (far upstream element binding protein 1)
- GAA (alpha glucosidase)
- GART (phosphoribosylglycinamide formyltransferase, phosphoribosylglycinamide synthetase, phosphoribosylaminoimidazole synthetase)
- GATAD2A (GATA zinc finger domain containing 2A)
- GGA2 (golgi associated, gamma adaptin ear containing, ARF binding protein 2)
- GNS (glucosamine (N-acetyl)-6-sulfatase)
- GORASP1 (golgi reassembly stacking protein 1)
- GPR135 (G protein-coupled receptor 135)
- GRM3 (glutamate metabotropic receptor 3)
- GRWD1 (glutamate rich WD repeat containing 1)
- HNRNPDL (heterogeneous nuclear ribonucleoprotein D like)
- HSPA2 (heat shock protein family A (Hsp70) member 2)
- HYAL2 (hyaluronidase 2)
- IMPA2 (inositol monophosphatase 2)
- INSIG1 (insulin induced gene 1)
- JPH4 (junctophilin 4)
- KCNAB2 (potassium voltage-gated channel subfamily A regulatory beta subunit 2)
- KDM8 (lysine demethylase 8 (putative))
- KLHL20 (kelch like family member 20)
- KSR1 (kinase suppressor of ras 1)
- L3HYPDH (trans-L-3-hydroxyproline dehydratase)
- LETMD1 (LETM1 domain containing 1)
- LRFN2 (leucine rich repeat and fibronectin type III domain containing 2)
- LRRC56 (leucine rich repeat containing 56)
- LYZL4 (lysozyme like 4)
- MAN2C1 (mannosidase alpha class 2C member 1)
- MAP3K3 (mitogen-activated protein kinase kinase kinase 3)
- MEIS1 (Meis homeobox 1)
- MICAL2 (microtubule associated monooxygenase, calponin and LIM domain containing 2)
- MLKL (mixed lineage kinase domain like pseudokinase)
- MLLT6 (MLLT6, PHD finger containing)
- MNAT1 (MNAT1 component of CDK activating kinase)
- MRPL16 (mitochondrial ribosomal protein L16)
- MTHFD1 (methylenetetrahydrofolate dehydrogenase, cyclohydrolase and formyltetrahydrofolate synthetase 1)
- NDUFAF7 (NADH:ubiquinone oxidoreductase complex assembly factor 7)
- NHERF1 (NHERF family PDZ scaffold protein 1)
- NIP7 (nucleolar pre-rRNA processing protein NIP7)
- NKTR (natural killer cell triggering receptor)
- NOB1 (NIN1 (RPN12) binding protein 1 homolog)
- NPEPL1 (aminopeptidase like 1)
- NPHP1 (nephrocystin 1)
- ODF2 (outer dense fiber of sperm tails 2)
- P4HB (prolyl 4-hydroxylase subunit beta)
- PAG1 (phosphoprotein membrane anchor with glycosphingolipid microdomains 1)
- PCLAF (PCNA clamp associated factor)
- PDRG1 (p53 and DNA damage regulated 1)
- PIGL (phosphatidylinositol glycan anchor biosynthesis class L)
- POMGNT2 (protein O-linked mannose N-acetylglucosaminyltransferase 2 (beta 1,4-))
- PPIL2 (peptidylprolyl isomerase like 2)
- RAB24 (RAB24, member RAS oncogene family)
- RAB27A (RAB27A, member RAS oncogene family)
- RAB30 (RAB30, member RAS oncogene family)
- RAD9A (RAD9 checkpoint clamp component A)
- RASEF (RAS and EF-hand domain containing)
- RASSF1 (Ras association domain family member 1)
- RBKS (ribokinase)
- RCBTB2 (RCC1 and BTB domain containing protein 2)
- RIOK1 (RIO kinase 1)
- RNASEH2A (ribonuclease H2 subunit A)
- RNF25 (ring finger protein 25)
- RPP38 (ribonuclease P/MRP subunit p38)
- RRS1 (regulator of ribosome synthesis 1)
- RSAD1 (radical S-adenosyl methionine domain containing 1)
- SASH1 (SAM and SH3 domain containing 1)
- SDC1 (syndecan 1)
- SLC20A2 (solute carrier family 20 member 2)
- SLC25A37 (solute carrier family 25 member 37)
- SLC2A1 (solute carrier family 2 member 1)
- SLC30A7 (solute carrier family 30 member 7)
- SLC39A4 (solute carrier family 39 member 4)
- SLC6A9 (solute carrier family 6 member 9)
- SLCO4C1 (solute carrier organic anion transporter family member 4C1)
- SMAD7 (SMAD family member 7)
- SNX15 (sorting nexin 15)
- SNX30 (sorting nexin family member 30)
- SPG21 (SPG21 abhydrolase domain containing, maspardin)
- SPIDR (scaffold protein involved in DNA repair)
- SPRED2 (sprouty related EVH1 domain containing 2)
- SS18 (SS18 subunit of BAF chromatin remodeling complex)
- STOM (stomatin)
- SUGT1 (SGT1 assembly cochaperone of MIS12 kinetochore complex)
- TAF1C (TATA-box binding protein associated factor, RNA polymerase I subunit C)
- TBX20 (T-box transcription factor 20)
- TEAD2 (TEA domain transcription factor 2)
- THOC6 (THO complex subunit 6)
- TKT (transketolase)
- TMC8 (transmembrane channel like 8)
- TMED4 (transmembrane p24 trafficking protein 4)
- TMEM102 (transmembrane protein 102)
- TMEM144 (transmembrane protein 144)
- TMEM145 (transmembrane protein 145)
- TPP2 (tripeptidyl peptidase 2)
- TPR (translocated promoter region, nuclear basket protein)
- TSPAN14 (tetraspanin 14)
- TTC21A (tetratricopeptide repeat domain 21A)
- UHRF1 (ubiquitin like with PHD and ring finger domains 1)
- VAMP1 (vesicle associated membrane protein 1)
- VCPIP1 (valosin containing protein interacting protein 1)
- WNK1 (WNK lysine deficient protein kinase 1)
- YJU2B (YJU2 splicing factor homolog B)
- ZC3HAV1 (zinc finger CCCH-type containing, antiviral 1)
- ZIK1 (zinc finger protein interacting with K protein 1)
- ZMYND12 (zinc finger MYND-type containing 12)
- ZNF106 (zinc finger protein 106)
- ZNF341 (zinc finger protein 341)
- ZNF526 (zinc finger protein 526)

Set: PMC3573729-nl3042917 Si 005.xlsx-OWY Overlap With ANOVA-ORKIN MAX MAX
Study: PMC3573729
